Organism: Homo sapiens
Source: CellMarker 2.0
Tissue: Bone marrow
Condition: normal

Marker genes (2):
- TCL1A (TCL1 family AKT coactivator A): experiment (PMID 34349096)
- PAX5 (paired box 5): experiment (PMID 34349096)

Cell type: Immature B cell, Bone marrow
Cell Ontology: CL:0000816
Papers: Dysregulated hematopoiesis in bone marrow marks severe COVID-59. Cell discovery 2021 (PMID 34349096)
